# ISL1 (ISL LIM homeobox 1)

Organism: Homo sapiens
Source: ChEA3 tissue library, lung
Content: genes co-expressed with the factor in samples of this tissue

Co-expressed genes (300):
SOX1, NEUROG3, NKX2-2, SPHKAP, KRTAP5-3, GRP, TCEAL2, UBTFL3, NOL4, GSTM3P1, STMN1, ELAVL4, TCEAL5, ASCL1, GPR6, TAGLN3, HMGN2, PSIP1, PRDM12, MEST, ST18, TMEM179, ASXL3, FABP7, KCNH8,
ENO2, DCX, CBLN1, LINC03052, KLHL14, HES6, TUBA1A, PROX1, BTBD17, LRFN5, MBNL3, SH3GL2, BEX1, GRIK3, INSM1, AC079395.1, TMEM151B, HOXD10, PPFIA4, SLC36A4, PDX1, CLVS2, SEC11C, CDKN2C, KIF5A,
FAM163B, CCDC177, ELAVL3, GRIP1, SLIT1, PRR36, SEPTIN3, AMPH, BARX1, ACTL6B, UNC79, KCNH3, RGS8, RIMS3, CHD5, PLEKHG4B, ADAM22, TTBK1, STXBP5L, ST8SIA3, MAPT, CDK5R1, TRIM9, CDH22, SMAD9,
DUSP26, DNAJC6, ILDR2, ADCY1, KCNMB2, ATP2B3, CHRM4, TP73, AC009336.19, NASP, RASSF6, CBFA2T2, GNG4, SNX18P9, PPM1E, RP11-440D17.2, DLL1, RIMBP2, SOWAHA, RNF182, ELAVL2, USP1, SYT1, MAGEL2, C2CD4C,
NKAIN2, TMSB15A, GAL3ST3, HMGB2, BEND5, SRSF10, CCNE2, CRMP1, AC016717.1, CELSR3, RAD21, TUBA1B, MMD2, FOXN4, TXNDC16, DDC, VWA5B2, RIT2, BSN, DLL3, RUMY2, MAST1, INA, RP11-404J24.1, SCG3,
ATCAY, GDAP1, PCDH8, LONRF2, ST8SIA2, CKAP2, UBE2QL1, CNTNAP5, KCNC1, SULT4A1, MARCKSL1, PARP1, ADD2, ADGRL1, TMEM121B, HOXD9, CABP7, HDAC2, ILF3, HCN3, PIANP, MTCL3, NEXMIF, TMEM132E, RHBDL3,
NLGN4X, SYP, BRSK1, RTL5, RBBP4, DTX1, AVPR1B, DEK, ZNF711, EMX1, KCNH5, RAB39A, CCDC92B, FAM131B, NONO, GRIA2, MPPED1, NGB, PKIB, TMEM74, BRSK2, DPYSL5, RIMKLA, LIN7A, KCNB2,
KRTAP10-11, GRM8, TUBB2B, AC138647.1, CAMK2N2, KLF14, KANK4, RP11-34P1.1, GPRIN1, SLC32A1, CDK5R2, ARHGAP33, NUCKS1, UBR7, ZMAT4, CACNG5, CCNA1, IGLON5, WHRN, SFPQ, FXYD6, ARHGEF7, SYN1, KIF1A, CA8,
FOXG1, CBX2, PGBD5, UNC5A, STMN3, MYEF2, KIF19, GNB1, PNMA2, EML5, RPRD1A, SYT4, GDAP1L1, DIRAS1, COL22A1, ARL6IP1, BHLHE23, OR5J2, FLRT1, RSF1, TOX3, MAP6D1, RAB9B, PHF10, ZMYM2,
SLC17A6, PEX5L, REC8, EFNB3, SNAP91, RP1-92C4.1, FGF17, SCGN, RUNDC3A, GRK1, SNCAIP, KDM3A, MAPK4, PAX9, LHX2, SNAP25, ABLIM2, RP11-485B17.10, TOPBP1, FEV, SMPD3, RIMS4, MED15P5, IGSF9, CBX1,
ART2BP, GCK, DLGAP3, KRTAP10-10, NUF2, MEX3A, CDRT15P10, RP11-332E19.1, GSE1, USP9YP35, RP11-440D17.1, PGAP1, TUBB, RP3-425C14.7, CRYGGP, BRK1P2, RPS28P1, KRTAP19-11P, ISLR2, APLP1, TGIF2LY, NDUFB2P1, RPL37P21, IPO9, RP11-346K17.3,
RP13-577H12.3, RPL30P9, RP11-528A4.3, KRTAP19-8, MTCO1P43, H1-8, RP11-136I13.2, DPRXP7, RP11-321E2.7, KDM1A, ZNF736P8Y, RP5-1033K19.2, RNF183, PRIMA1, RP11-218E15.1, RP11-285A15.1, SHISA7, POLR3KP1, AC083760.1, RP11-421N10.1, AC132479.4, RP11-58H15.3, TMEFF1, TOMM22P5, FAM90A16
